Organism: Homo sapiens
Source: miEAA, miRTarBase mature

microRNAs (76):
- hsa-miR-7846-3p
- hsa-miR-3619-5p
- hsa-miR-3165
- hsa-miR-7106-5p
- hsa-miR-6766-5p
- hsa-miR-6785-5p
- hsa-miR-4478
- hsa-miR-6501-3p
- hsa-miR-6883-5p
- hsa-miR-3689b-3p
- hsa-miR-6799-5p
- hsa-miR-6860
- hsa-miR-6752-5p
- hsa-miR-6780a-5p
- hsa-miR-3936
- hsa-miR-3689a-3p
- hsa-miR-665
- hsa-miR-4520-3p
- hsa-miR-6513-5p
- hsa-miR-6842-5p
- hsa-miR-6769b-5p
- hsa-miR-30c-1-3p
- hsa-miR-1293
- hsa-miR-6745
- hsa-miR-1827
- hsa-miR-6893-5p
- hsa-miR-8060
- hsa-miR-4680-5p
- hsa-miR-7110-5p
- hsa-miR-6732-5p
- hsa-miR-6884-5p
- hsa-miR-6510-5p
- hsa-miR-922
- hsa-miR-940
- hsa-miR-3929
- hsa-miR-6808-5p
- hsa-miR-608
- hsa-miR-4768-3p
- hsa-miR-30b-3p
- hsa-miR-4638-3p
- hsa-miR-6769a-5p
- hsa-miR-1285-3p
- hsa-miR-5189-5p
- hsa-miR-10b-3p
- hsa-miR-363-5p
- hsa-miR-658
- hsa-miR-30c-2-3p
- hsa-miR-4651
- hsa-miR-7977
- hsa-miR-485-5p
- hsa-miR-4649-3p
- hsa-miR-6840-3p
- hsa-miR-149-3p
- hsa-miR-4728-5p
- hsa-miR-3689c
- hsa-miR-7160-5p
- hsa-miR-6788-5p
- hsa-miR-383-3p
- hsa-miR-887-5p
- hsa-miR-450a-1-3p
- hsa-miR-214-3p
- hsa-miR-6779-5p
- hsa-miR-7154-5p
- hsa-miR-4722-5p
- hsa-miR-612
- hsa-miR-6748-5p
- hsa-miR-3187-5p
- hsa-miR-4761-5p
- hsa-miR-1273h-5p
- hsa-miR-3122
- hsa-miR-6721-5p
- hsa-miR-4483
- hsa-miR-6756-5p
- hsa-miR-555
- hsa-miR-761
- hsa-miR-3913-5p

microRNA set: C10orf76
